STAT3
Homo sapiens, Harmonizome dataset TRANSFAC Predicted Transcription Factor Targets

signal transducer and activator of transcription 3 (acute-phase response factor). The protein encoded by this gene is a member of the STAT protein family. In response to cytokines and growth factors, STAT family members are phosphorylated by the receptor associated kinases, and then form homo- or heterodimers that translocate to the cell nucleus where they act as transcription activators. This protein is activated through phosphorylation in response to various cytokines and growth factors including IFNs, EGF, IL5, IL6, HGF, LIF and BMP2. This protein mediates the expression of a variety of genes in response to cell stimuli, and thus plays a key role in many cellular processes such as cell growth and apoptosis. The small GTPase Rac1 has been shown to bind and regulate the activity of this protein. PIAS3 protein is a specific inhibitor of this protein. Three alternatively spliced transcript variants encoding distinct isoforms have been described. [provided by RefSeq, Jul 2008] (NCBI Entrez Gene Database, 6774)

Link: http://www.ncbi.nlm.nih.gov/gene/6774
Set type: transcription factor
Association: target gene-transcription factor associations predicted using known transcription factor binding site motifs
Measurement: association by computational motif search

Genes (1366):
IDH1, C1QTNF4, SLC37A1, PDE8B, KLHL7, NREP, HDAC5, MANEA, RGS22, KALRN, MAT1A, SYBU, DAXX, IL10RB, SLC35G1, IFNA14, GLYCTK, GPR180, ATP10B, MYC, MYBL2, ID1, TIMM9, SMPD1, DCAF13,
PDZD9, DNAI4, CASP4, RIF1, SYTL2, KLK3, ADAM12, DEMA1, ETL4, ABHD17B, DENND4A, SFRP1, GSDMA, DNAJC10, FOXO4, NFYC, CSTA, TMEM220, ARRDC3, GALNT3, LINGO2, NUGGC, DEFB1, CDC5L, DAD1,
VMP1, RCE1, SF3B5, LYN, FREY1, SAXO1, COX10, ZNF112, THG1L, PRKN, ARHGEF18, ARHGAP9, GATM, STK24, FNDC3B, PLA2G3, CLCN1, NDFIP2, ARHGAP24, ORC1, MAPDA, TMEM106C, ZBTB11, CWC22, RGP1,
SPDYA, USP38, SALL4, LIN52, RBMXL2, IQSEC3, GZMH, ACTR10, ARID3A, SSTR1, PRR16, VAV3, DACT1, QNG1, SPATA20, BCL6, RXFP3, LILRA5, ACR, STAT4, OLAH, F2RL2, HAX1, LURAP1, ALDH3B1,
TLR5, RALYL, SOD3, AKT3, LAMP3, EXOC4, HSD3B7, GPCPD1, TMEM243, HOXB4, TMEM245, JKAMP, GPBP1L1, TNFSF8, PRKG2, PROX2, UBE2W, CHURC1, ACOT9, ITGA11, WDR64, OTUD7A, PCDHA6, ATP1A1, RPIA,
OR5T3, TMEM184A, GLDN, ESRRB, LPIN2, MEP1A, CSF2, PDGFRB, EBF3, TSR2, PTPDC1, TMPRSS12, RNF10, GDE1, UBL5, ATP1B4, LIN54, VSNL1, WDR1, POLR1B, C1orf162, PDHA1, IFT74, TBL2, DEXI,
OR6C75, SEC11C, RETREG1, ZBTB2, USP53, MAL, OR8B12, CCDC198, TLR8, OR10J1, ABHD17A, COMMD5, FLNB, APOBR, ERCC1, CCDC87, OR10Z1, CITED4, ANO3, TRPM3, KCNH8, REG3A, DCUN1D1, MYLIP, TRAPPC3,
SLIT3, SAPCD2, PIAS3, ADAM29, TSGA13, MAP3K6, ANXA2, TAS2R42, GIMAP8, PRSS2, TBX19, IFFO1, CCNH, TEKT5, YLPM1, ARF4, GPBP1, PATE4, MYH15, VTA1, C1orf87, CRISPLD1, RACGAP1, KDM4A, MYADM,
TMEM213, CLN3, AFG1L, MRGPRG, TXNDC8, IRAG1, CXCL11, CSN1S1, SEC22A, SEL1L2, SPTBN4, OR2K2, FBXO42, MRPS17, ZFX, ONECUT1, THBS3, CFAP141, OLFM4, SPPL2A, TYMS, EIF2S2, PPP2R1A, PNISR, AHRR,
CSN1S2BP, ZFP57, EMB, TXNRD1, CCT3, NOSIP, LPIN3, C2CD2L, KRTAP4-1, FA2H, LIN28A, ABCB8, NDUFA5, JMJD4, PLAUR, SLC35F3, SRPX2, FGF23, PHLDA1, LKAAEAR1, DTX2, HECTD1, CARD11, POMGNT2, P4HB,
HPS3, MPHOSPH8, PSD, COQ6, DGKH, MMP13, PKHD1L1, LOC100505478, NOL4, C1orf146, NAGLU, TSLIG3B, CRCT1, WFDC8, TEDDM1, NAP1L3, HHLA1, SRL, DPP6, USP8, CCL8, AP1B1, RAB26, SSB, AGXT2,
KLK6, MPV17L2, ZBTB39, SLX4IP, FBP2, F11R, PADI1, H3C7, TIFA, PIDD1, FGD4, THSD1, NPY1R, DRAM1, TMA16, CD226, PADI6, ADAT3, ABCD2, POLR3GL, PRELID2, ACOT11, C19orf47, ZNF260, ICOSLG,
KRT36, CCDC15, AMT, NOA1, ABCB1, DLG5, ATP6V1G3, TEX10, BDNF, RSL24D1, GLTPD2, PSMD3, NINJ2, AGL, MICAL2, PDIA2, PPP1CB, EAF2, TATDN3, USP17L5, RPGRIP1L, CCDC146, CREBL2, PALS1, NUP88,
ST8SIA1, SATB1, RAB44, CAB39L, OR5B17, XRCC2, ARAP1, SHTN1, VWA2, PTCHD4, PIK3C2G, BLOC1S5, KIAA0586, GOLGA1, LAPTM5, AGPAT4, TMEM167A, DDX27, PEX26, PLPP4, IGSF5, TUBB2B, DPP10, SLC12A9, JAK3,
SPTBN2, H1-8, HLA-A, AHSA2P, PARD6A, KRT78, EMC6, DRG2, FOXG1, MCEE, LRRC4, BICRA, IL18R1, CLEC10A, TNFSF18, LTA, MTR, OPRD1, ERCC6L2, TMEM210, SERPINB8, TAAR8, SLC25A29, TTBK1, OR9A2,
IL18, SBNO1, ZKSCAN2, DTNA, ROBO4, GMCL2, GRN, MUC20, FNDC1, CACNA1A, OR51F2, CPXM2, COL26A1, RRP1B, KCTD4, PIK3R5, ASB15, SNX2, HOXD3, LRRC36, KIAA2013, SNX1, HIRIP3, NIPSNAP3A, NOX3,
TSPAN14, CYLC2, UTP14C, R3HDM2, RPP30, HMGCS2, CDR1, TWIST1, DNAJC5B, SAT2, EHHADH, DSC1, CCDC183, SLC33A1, OR7C2, EFNA3, METTL21C, SKAP1, EXTL2, PRPF19, SLC25A27, AHCYL1, ANAPC10, PJVK, CDX2,
ASNS, MYNN, TAS2R41, EFCAB6, BATF2, PPP2R2B, SLC15A2, RAB21, ARX, PRAF2, PARD3, TAF1D, ILDR1, OR9Q1, PGR, OR8D4, GPR101, TRAPPC13, DDX50, HIF3A, OR2V1, OGG1, HOMER3, DPH7, CRYGS,
TRAPPC11, TNS4, IRF9, GPX2, OR10G4, OSM, DNAAF3, MRGPRD, IFT70B, PRPSAP2, ALDH18A1, CD320, NR2F2, SLC30A6, DPY19L4, OR8D2, CCN2, WDFY1, TOR1AIP1, IKBKE, MSL3B, FRMD7, CSF2RB, CALCRL, CDKN1A,
PRRG2, S100A6, CRABP2, ANKRD16, IHO1, CLEC1B, ADAMTS17, DCHS1, C5orf63, PHYHD1, OR6P1, TYW2, TSPAN31, CETN1, ATP5F1E, PLEKHS1, UNC5D, RTN1, RPS27, SERGEF, DRC3, TAF5, TCF15, SLC28A1, AAMP,
EDNRA, METTL1, SSX9P, TLE1, TSPAN6, INSM2, AKTIP, NCDN, CYP39A1, GPR160, SPATA22, ZNF565, PCDHB10, QTMAN, EHMT2, ZNF616, ESCO2, TMEM184C, ULK2, OR51B4, CEP85L, LRRTM1, OR1E2, CYP4B1, DCDC2,
ZNF474, RPP40, BLOC1S4, STUM, MAP3K7, TREH, C1QTNF1, PLEKHA3, SNAI1, SAPCD1, USP44, RELL2, SS18L2, HIRA, GFRAL, IVD, LYPLAL1, ISG15, GNB5, ZNF750, RP1, ZIC4, SP140, NDRG3, PHB1,
CHMP6, NDUFA9, FAR1, NEURL3, FAM187A, RSBN1, CLDN12, UBE2V1, DLGAP1, ATP5MK, NOP14, ABCA3, GCGR, B9D2, C16orf78, DRC2, XKR7, CYFIP1, IL1RAP, BMP15, RBM3, ABLIM1, TMC8, PIGR, GRPR,
RNF24, PFN4, GVINP1, CCP110, CNTLN, FLRT3, WWP2, IFI16, HLA-DOB, APBB3, MORC2, ERG, PRKRA, TTC8, GPR19, SGK1, FPR2, ADAMDEC1, MTBP, ZNF830, C7orf57, MIGA1, NRL, GSG1, C2orf42,
CCNO, CTU1, NCBP1, ANKRD60, PIP, CDH6, HSD17B14, ACTN4, NRROS, DYNC2LI1, SNRPF, CALB1, CDH10, ASPSCR1, LRCH2, CYLC1, ELOC, GPR132, PAK2, HECW2, NMNAT1, OSBPL1A, SPRY3, FEN1, RBM47,
IFTAP, CBX5, PLPPR1, POFUT1, MEF2D, PRKCH, CCL26, OBSCN, RD3, GSTA3, IFRD2, VMO1, TMEM219, SPMIP10, GSTO2, USF1, CNR2, HYAL6P, NAA40, ZFP3, B3GNT6, TOR1AIP2, NHEJ1, OR4C16, FOXR1,
CES3, HHIP, GPS2, OC90, TLR3, CA4, AP1M1, GPR183, ANAPC1, ABCC9, OSBP2, RBMS1, HSD17B13, METTL3, UBQLN4, TPX2, PKLR, BCS1L, ZNF184, SLC17A1, OR2AP1, NOB1, CMTR2, DNAJB7, TNFSF13,
DCTN4, MCOLN2, MAN2C1, PFKFB2, PCDHA2, TXLNA, KRT40, CCR6, ZNF142, LENEP, L3HYPDH, ATP6AP2, ZNF3, ZNF790, MGAT1, TGM1, OR1D2, EPCIP, PIK3CD, DOCK1, EBPL, GRAMD2A, SNRPB, PPAT, AEBP2,
KCTD15, CHID1, TTYH2, POLN, CRIPTO, AJUBA, CHRNB1, NAGPA, SAP130, SEMA6A, DRAM2, SPINK1, SCN9A, VWA5B1, KRT6A, C3orf62, JADE3, IDS, DNMT1, PEX6, OR4B1, ST6GAL1, GJA10, TAAR9, HEATR5A,
IL24, ACSL3, ORMDL2, FCRLB, ZNF2, DUSP1, PSMC2, CHRNB2, SYT7, GPR65, ZNF839, SALL1, MIA2, FLT3LG, CALHM5, GPSM1, IRGC, TNS2, SNCB, SLC41A2, PIANP, FXR2, RALY, SPTBN1, SLC25A18,
RNF146, CYB5R4, SERPINA11, ROBO2, UTP23, LARP1, GSK3A, HOXC12, LRP2BP, GATAD2A, TCP10L3, PPP6C, SFI1, SOX1, NR1I3, HIBADH, FBXL7, MAPKAP1, GPR4, MINDY4, CD14, ELP4, FAM161A, SPIDR, ACAN,
FIBIN, OR10H5, ZNF385B, PGAP1, DNAH11, ADRB3, TRPC4AP, RLIG1, MEF2C, BTBD18, DDX59, VIP, MAGEA8, TUT7, MAGEA10, MAB21L2, SPAG16, MMP23B, OPLAH, LCMT2, ANXA8, FES, TMEM35B, OR6C2, NTS,
NPY6RP, OR6B2, NRARP, PSMG4, SACK1A, SCRN3, CIITA, AIFM3, MCM4, PLET1, APBB1, STEAP3, HGSNAT, MYH1, KIFC1, OR4D2, PSMB6, NCF4, TTC36, PALM3, ELOVL1, FTO, DACH1, FASTKD4, ACHE,
TRIP4, OR5AK2, ID2, MAGI1, SQSTM1, ANGPT2, HEATR3, OR8H1, TRMT1, SRPX, S1PR1, UGGT1, DMAC1, OR8G1, FAM107A, SLC25A23, CST5, FSTL5, PRDX1, PHEX, PDIK1L, COIL, C1R, CNTN5, CYP4X1,
RYR2, PCDHGA12, ZAP70, GALNT12, ACD, AMTN, GPAT2, OR52R1, DNM3, TRPM1, CNGA4, MDH1, PIR, SPATC1, CATSPERH, SDCBP2, HDAC8, CD209, AAMDC, PLSCR1, TMPRSS13, ANKRD7, NUP155, HLA-G, SERBP1,
CXCL1, CUBN, UPB1, AMPD2, KIFC3, TBC1D14, HSP90B1, COPS2, PSMD2, BTLA, SCAMP3, NAA38, OR11H4, ZNF598, RAPGEF4, MLXIPL, OFCC1, SLC6A9, MTO1, LGSN, PRKACB, ALDH9A1, FBXL15, SLC30A7, SEMA4F,
IER5, DCAF8, RIPPLY1, CNGB3, ZNF473, KCTD20, MCOLN1, UTY, NFE2, AP2M1, MMP12, UTP15, GRM3, UGT2B7, FFAR4, OR6C68, GM2A, TTC29, CD48, MRPL21, AGRP, INSIG2, TREML2, DYTN, ZNF335,
RPL32, PDE6B, OPN1MW, HIBCH, LAPTM4B, GPATCH2, SLC30A2, MBD1, ADAMTS3, PSMA5, GPX8, CYP20A1, CA1, ARHGAP5, P2RY13, DCLRE1C, IL17F, ZNF711, CD36, OR6X1, OR5I1, DST, DNMBP, TGIF1, REG1A,
COMMD9, MECOM, RPS23, COX7A2, WDR93, RBPJ, CD40LG, TRPV3, MDH1B, EXOC5, CDK11B, QSOX1, TTF2, RGN, PKIB, CABLES1, FKBP7, KCNA10, CHAMP1, MACF1, AQP9, TAF1A, TNFRSF19, FGF2, DELE1,
NOS2, IGBP1, NKX2-6, RXRG, RTN4, PIKFYVE, MDGA2, AK1, C3, DEPTOR, ZFR2, CCDC25, KRT35, ALAS2, CDKL3, ATCAY, SLC35B4, KCNE5, CNDP1, NRP2, CLCN7, OGFR, DCUN1D5, MAGEA5P, NRIP2,
SLF1, SOCS2, PCDHB8, PSEN1, SQOR, OS9, RWDD4, DRC9, DGCR8, AQP1, CCL24, NEXMIF, JAML, RSRC1, SHISAL2A, LRRC75B, XPO6, TMPRSS15, PPP1R21, SMPD4, SERPINB6, LINS1, TMEM258, PPP4R3A, PDK1,
RPL24, CNTNAP3, ANKRD50, DCP2, UGCG, ETNPPL, SFT2D1, PPP2R3A, TMEM235, BCL2L14, SUV39H1, OMG, MED24, NCAN, LTBP4, TRIM32, KLHL34, LRP1B, SLC38A9, LOC728637, MBD3L1, PTN, SERPINB10, LCE3C, PIGH,
SOCS3, ZNF282, PSMD7, CKMT2, PPP1R12B, ZP3, IKZF4, BTK, OR5V1, UIMC1, DNTTIP2, IL2, PDCD4, COL25A1, SPTB, VPS50, CYB561A3, ZNF217, BST2, CIAO2A, ADD3, ASAH2, B3GLCT, GK, POLR2L,
MTREX, ALDH5A1, UBE2M, HMGA2, MMP2, GPR149, PC, PIGW, PDLIM1, IFNE, UCHL1, LAD1, BTG3, LMNB1, MCM6, ZNF846, MSMB, NSD3, CNOT6, FHL5, WIPF1, TSKS, HSP90AB1, KLHDC3, PEX19,
TXK, POLI, GASK1B, OR10Q1, C19orf12, RHAG, KRT31, SEC16B, ARL15, NME7, MYD88, WDR72, JADE1, SHROOM3, DGKQ, DNM2, FBXO16, GPRASP3, PHF3, ALAD, ISL2, MTX1, PEX13, TEAD1, SCAMP4,
C1S, DGKZ, GFAP, LZIC, ATP10A, HYDIN, BTNL9, VIPAS39, OR10A6, RABGEF1, ASB9, SLC26A9, SLC15A5, C9, CRTC1, GEMIN8, CENPQ, DAPP1, THOP1, KCNJ10, ITGA8, SYN3, NHERF1, FXYD6, CYP2C18,
NPSR1, GDPD1, PRSS43P, MLIP, FUT7, PDCL2, ZNF563, PRORP, NEK5, OR10G2, RAD23A, EXOC6, RP2, ACOT6, GRB10, CREB5, SPRR4, DHX36, CAPN13, GPR158, GUK1, BCAT2, RIC3, IZUMO3, AGMO,
OR10X1, MOXD2P, OR12D3, LRBA, CNIH4, MOCS2, LSM1, RPA2, OLR1, TMEM89, SKP2, NFXL1, PDSS1, CEACAM5, FAM110C, CCDC85A, CSN3, ENO1, PGBD1, TSLP, KIAA0825, MTMR4, AGTRAP, EXT2, FAM193B,
ATAD1, ACRV1, OR5M11, AURKB, DRD4, CDK16, C1GALT1, PKD1L3, MEGF10, MSANTD1, C11orf86, HABP4, SNX31, HCRTR1, USHBP1, MAT2A, TMPRSS4, NOX4, HOGA1, PTPRD, SMAD7, CTSS, SOWAHB, AMN1, MTERF4,
STXBP3, EBP, HSH2D, RHO, C17orf100, ZBED4, SPAG8, KBTBD12, COPS3, OR51A7, EPS15, CERS6, GASK1A, RESF1, NOD1, TMEM109, IFIT1, ARRDC4, PIGG, MPZL3, ZNF519, TMEM140, MTMR1, INF2, NXNL1,
CLTRN, SIAH2, TLE2, GMDS, TMEM69, BBS4, NR1D1, SEH1L, POU2AF2, CACFD1, TMEM138, CISH, MPP4, CBX1, CD207, CCDC61, HGF, SOAT2, FNBP1, DCPS, TUBA1A, FOXD1, VCL, INTS6L, GJB6,
OXNAD1, USH2A, NHLH1, WDR37, GRM7, ZKSCAN8, PLP1, CYP2C9, SULT1D1P, CAMK2A, MAFK, BBS2, RGS4, G6PD, OTOGL, UPP1, OR4A16, TTLL12, SMPD3, MRPS14, NT5C2, C1orf52, MAT2B, KAT2B, PCDHB19P,
TGFB3, TSHR, RIIAD1, TNNC2, NR0B1, ZNF787, CEP76, MCF2L, ZGPAT, S100A9, DNAAF4, CHRM2, PON1, PLCXD2, CXCR6, MEAK7, ZNF280C, ZNF655, TMEM71, COMT, TNFAIP6, TACC3, CD33, CMA1, DENND2B,
MFN2, GSTT4, NKAIN3, PHOSPHO2, NSUN5, TCAIM, GPM6A, PLAGL2, NIBAN2, SPEF2, SEC23A, PRKAA1, PCARE, EFHC2, HOMER2, BKGD, PEX5, ACAA1, ZBP1, NBL1, OR1L6, LYPD3, PSMD4, MYO16, SCAMP2,
IMPG1, SLC14A2, RNF186, PITPNC1, ZNF334, WDR48, GJE1, IQSEC2, NOC3L, OR4E2, NAV1, PLN, NACC1, LCN10, NMU, TEFM
